# ERN2 (endoplasmic reticulum to nucleus signaling 2)

Organism: Homo sapiens
Source: KEA3, STRING.bind library
Content: physical partners from STRING

Interacting proteins (16):
- LNX1 (ligand of numb-protein X 1)
- SGK3 (serum/glucocorticoid regulated kinase family member 3)
- TRAF6 (TNF receptor associated factor 6)
- CASK (calcium/calmodulin dependent serine protein kinase)
- MAP3K5 (mitogen-activated protein kinase kinase kinase 5)
- MAGI3 (membrane associated guanylate kinase, WW and PDZ domain containing 3)
- TRAF2 (TNF receptor associated factor 2)
- TRAF7 (TNF receptor associated factor 7)
- GRID2IP (Grid2 interacting protein)
- IGDCC3 (immunoglobulin superfamily DCC subclass member 3)
- PATJ (PATJ crumbs cell polarity complex component)
- DLG5 (discs large MAGUK scaffold protein 5)
- BIRC6 (baculoviral IAP repeat containing 6)
- A1BG-AS1 (A1BG antisense RNA 1)
- ERN1 (endoplasmic reticulum to nucleus signaling 1)
- PDZD2 (PDZ domain containing 2)
